non-membrane spanning protein tyrosine phosphatase activity
Candida albicans SC5314, Gene Ontology annotations

Catalysis of the reaction: non-membrane spanning protein tyrosine phosphate + H2O = non-membrane spanning protein tyrosine + phosphate.

Identifier: GO:0004726
Parent terms: is a protein tyrosine phosphatase activity
Aspect: molecular function
Evidence codes: IEA electronic annotation

Genes annotated directly (1):
- LTP1 (tyrosine protein phosphatase): enables, IEA
